Gene list: mvk
Organism: Homo sapiens
Source: Harmonizome dataset GeneRIF Biological Term Annotations
Set type: biological term
Association: gene-biological term associations from literature-supported statements describing functions of genes
Measurement: association by literature curation
mevalonate kinase. This gene encodes the peroxisomal enzyme mevalonate kinase. Mevalonate is a key intermediate, and mevalonate kinase a key early enzyme, in isoprenoid and sterol synthesis. Mevalonate kinase deficiency caused by mutation of this gene results in mevalonic aciduria, a disease characterized psychomotor retardation, failure to thrive, hepatosplenomegaly, anemia and recurrent febrile crises. Defects in this gene also cause hyperimmunoglobulinaemia D and periodic fever syndrome, a disorder characterized by recurrent episodes of fever associated with lymphadenopathy, arthralgia, gastrointestinal dismay and skin rash. Alternative splicing results in multiple transcript variants. [provided by RefSeq, Jul 2014] (NCBI Entrez Gene Database, 4598)

Genes (3):
MVK, TNFRSF1A, NLRP3
